Set: mononeuritis of lower limb
Species: Homo sapiens
Database: Harmonizome dataset DISEASES Text-mining Gene-Disease Association Evidence Scores
Set type: disease
Association: gene-disease associations from automated text-mining of biomedical literature
Measurement: association by text-mining

Genes (16):
- SP6 (Sp6 transcription factor)
- CST7 (cystatin F)
- NOTCH1 (notch receptor 1)
- PMP22 (peripheral myelin protein 22)
- TRPV1 (transient receptor potential cation channel subfamily V member 1)
- TJP1 (tight junction protein 1)
- NGFR (nerve growth factor receptor)
- BMP2 (bone morphogenetic protein 2)
- EIF2AK3 (eukaryotic translation initiation factor 2 alpha kinase 3)
- GDNF (glial cell derived neurotrophic factor)
- TNFRSF1A (TNF receptor superfamily member 1A)
- PLA2G1B (phospholipase A2 group IB)
- BDNF (brain derived neurotrophic factor)
- NGF (nerve growth factor)
- TNFRSF1B (TNF receptor superfamily member 1B)
- SMUG1 (single-strand-selective monofunctional uracil-DNA glycosylase 1)
